# PMC2233890__F4

Organism: Homo sapiens
Source: Harmonizome dataset PFOCR Pathway Figure Associations 2024
Set type: pathway
Association: protein-pathway associations extracted from figures in published literature
Measurement: association by literature curation

Multiple ERK scaffold regulate growth factor and adhesion signaling (Pathway Figure Optical Character Recognition, )

Genes (7):
ELK1, ARF3, ARF6, CDC42, ARF5, ARF1, PEA15

Study: PMC2233890
Link: https://pfocr.wikipathways.org/figures/PMC2233890__F4.html
